Organism: Caenorhabditis elegans
Source: WormEnrichr library RNAi Phenotypes WormBase 2018
Set type: genes associated with a phenotype

Genes (100):
snr-4, snrp-200, cyn-11, prp-3, rnp-4, prp-8, snu-13, snrp-3, syf-3, C16C10.4, teg-4, sap-49, plrg-1, lsm-7, rnp-5, prp-21, smg-1, exc-7, snr-1, prp-18, bcas-2, sfa-1, snrp-40.1, rbm-39, lsm-6,
snr-5, eftu-2, rack-1, rsr-2, apr-1, rsr-1, mog-4, cacn-1, ddx-15, mog-5, snr-3, hrpa-1, rsp-6, snrp-40.2, snr-6, ddx-23, cki-2, gut-2, repo-1, rsp-3, alg-1, syf-1, cdc-5L, uaf-2, mfap-1,
snr-7, sluh-7, frk-1, dcr-1, mtr-4, cki-1, let-858, rsp-4, prp-6, prp-9, pabp-2, Y51F10.4, prp-4, prp-38, K09E4.1, snu-66, T01B7.13, skp-1, bud-31, Y71G10AR.4, isy-1, ruvb-1, prp-19, prp-40, gen-1,
sqst-5, rnp-3, usp-39, stip-1, emb-4, rsp-2, rnp-2, snr-2, alg-2, gsk-3, hrpc-1, sftb-1, syf-2, ubl-5, gpch-1, rbm-34, mog-1, nssp-65, pop-1, mog-2, mag-1, ddx-27, prp-31, pab-1, prp-17

Gene set: excess intestinal cells WBPhenotype:0001636
